Organism: Saccharomyces cerevisiae S288C
Source: Gene Ontology annotations
Aspect: cellular component
Evidence codes: IBA biological aspect of ancestor; IDA direct assay; IMP mutant phenotype

Genes annotated directly (8):
- ATG9 (autophagy protein ATG9): located in, IDA PMID:23549786
- ATG3 (Atg3p): located in, IDA PMID:25645919; IDA PMID:25680528; IMP PMID:25680528
- ATG2 (Atg2p): is active in, IBA | located in, IDA PMID:23549786; IDA PMID:23904270
- ATG5 (Atg5p): is active in, IBA | located in, IDA PMID:23549786
- HSV2 (phosphatidylinositol-3,5-bisphosphate binding protein HSV2): is active in, IDA PMID:42135946
- ATG18 (phosphoinositide binding protein ATG18): located in, IDA PMID:23549786
- ATG1 (serine/threonine protein kinase ATG1): located in, IDA PMID:23549786
- ATG16 (Atg16p): located in, IDA PMID:23549786

GO term: phagophore
A disk-like structure that expands, rounds up into a cup-shaped structure, and eventually closes around its cargo (for example cytoplasmic components) to become an autophagosome or Cvt vesicle.
Identifier: GO:0061908
Parent terms: is a cellular anatomical structure; part of cytoplasm
